Organism: Arabidopsis thaliana
Source: Gene Ontology annotations
Aspect: biological process
Evidence codes: IDA direct assay

Genes annotated directly (1):
- CHR24 (chromatin remodeling 24): involved in, IDA PMID:21968679

GO term: positive regulation of mitotic recombination
Any process that activates or increases the frequency, rate or extent of DNA recombination during mitosis.
Identifier: GO:0045951
Synonyms: up regulation of mitotic recombination; up-regulation of mitotic recombination; upregulation of mitotic recombination
Parent terms: is a regulation of mitotic recombination; is a positive regulation of DNA recombination
Regulates: positively regulates mitotic recombination
